GO term: prenylated protein catabolic process
Species: Danio rerio
Database: Gene Ontology annotations
Description: The chemical reactions and pathways resulting in the breakdown of prenylated proteins.
Identifier: GO:0030327
Synonyms: prenylated protein breakdown; prenylated protein catabolism; prenylated protein degradation
Parent terms: is a modification-dependent protein catabolic process
Aspect: biological process
Evidence codes: IBA biological aspect of ancestor

Genes annotated directly (1):
- pcyox1l (prenylcysteine oxidase 1 like): involved in, IBA
